# CHEMBL165985

Organism: Homo sapiens
Source: DSigDB
Evidence: Therapeutic Target Database

Inhibitor (5):
- CHRM1 (cholinergic receptor muscarinic 1)
- CHRM2 (cholinergic receptor muscarinic 2)
- CHRM3 (cholinergic receptor muscarinic 3)
- CHRM4 (cholinergic receptor muscarinic 4)
- CHRM5 (cholinergic receptor muscarinic 5)
